GO term: I-kappaB/NF-kappaB complex
Species: Rattus norvegicus
Database: Gene Ontology annotations
Description: A protein complex containing an inhibitory-kappaB (I-kappaB/IKB) protein and one or more copies of an NF-kappaB protein. In the resting state, NF-kappaB dimers are bound to I-kappaB proteins, sequestering NF-kappaB in the cytoplasm.
Identifier: GO:0033256
Parent terms: is a intracellular protein-containing complex
Child terms with annotated genes: Bcl3/NF-kappaB2 complex (2)
Aspect: cellular component
Evidence codes: ISO sequence orthology

Genes annotated directly (2):
- Nfkb1 (nuclear factor kappa B subunit 1): part of, ISO
- Nfkbia (NFKB inhibitor alpha): part of, ISO

Further genes annotated to more specific terms (2):
Nfkb2, Bcl3
